Gene set: ocular albinism
Species: Homo sapiens
Database: Harmonizome dataset DISEASES Text-mining Gene-Disease Association Evidence Scores
Set type: disease
Association: gene-disease associations from automated text-mining of biomedical literature
Measurement: association by text-mining

Genes (66):
GPR143 SHROOM2 OCA2 TYR SLC24A5 SLC45A2 TYRP1 FRMD7 CLCN4 XG ANOS1 STS TBL1X LRMDA TBL1Y EIF5 MKLN1 MREG SHROOM3 VCX GK VCX2 MYO5A VCX3B CACNA1F
VCX3A NYX SHOX RAB27A MLPH HERC2 NLGN4X AMELY MITF HPS4 ARSL PMEL AMELX RDX FNDC3A SUMF1 MSN MC1R KIF21A CD99 SOX3 LAMP1 SGSH EZR PTER
NCOR1 SUCLG2 HPS1 M6PR GALNS CDR1 MYO7A PAFAH1B1 ATRX SRSF1 MFN2 ARSH NR0B1 PAX6 HBG2 ARSA
